telomere maintenance (GO:0000723)
Rattus norvegicus, miEAA, GO Annotations indirect mature

microRNAs (4):
rno-miR-16-5p rno-miR-34a-5p rno-miR-7a-5p rno-miR-7b
